toll-like receptor 9 signaling pathway
Gallus gallus, Gene Ontology annotations

The series of molecular signals initiated by a ligand binding to the endolysosomal toll-like receptor 9.

Identifier: GO:0034162
Synonyms: TLR9 signaling pathway; toll-like receptor 9 signalling pathway
Parent terms: is a endolysosomal toll-like receptor signaling pathway
Aspect: biological process
Evidence codes: IBA biological aspect of ancestor; IEA electronic annotation; ISS sequence or structural similarity

Genes annotated directly (2):
- UNC93B1 (unc-93 homolog B1, TLR signaling regulator): involved in, IBA; IEA
- PIK3AP1 (phosphoinositide-3-kinase adaptor protein 1): involved in, ISS

Genes annotated directly: involved in, IEA (5):
IRAK4, IRF5, MYD88, TNIP2, TRAF6
